NNC 11-1585
Homo sapiens, DGIdb

Targets (5):
- CHRM1 (cholinergic receptor muscarinic 1): agonist; GuideToPharmacology
- CHRM2 (cholinergic receptor muscarinic 2): agonist; GuideToPharmacology
- CHRM3 (cholinergic receptor muscarinic 3): agonist; GuideToPharmacology
- CHRM4 (cholinergic receptor muscarinic 4): agonist; GuideToPharmacology
- CHRM5 (cholinergic receptor muscarinic 5): agonist; GuideToPharmacology
